Organism: Caenorhabditis elegans
Source: WormEnrichr library Phenotypes WormBase 2018
Set type: genes associated with a phenotype

Genes (207):
sor-1 hmg-3 nck-1 etr-1 exos-9 cogc-2 srf-9 eif-1 vha-19 oma-1 cyk-3 rpb-5 daf-9 sos-1 npp-7 smc-4 csn-5 kgb-1 bud-31 ttr-14 let-70 rab-6.2 spk-1 let-767 efl-1
cdk-1 tra-3 syx-4 Y65B4BL.6 rsp-6 rme-2 utx-1 hda-1 rnr-2 erfa-1 rnf-121 cyb-3 F37C12.14 C11E4.6 tba-1 lam-1 rab-8 ddx-15 fos-1 srf-4 lars-1 eef-1A.1 rpn-1 blmp-1 hrpr-1
rpn-10 mtr-4 prp-17 prp-19 set-16 hars-1 fkh-6 tcer-1 dyn-1 Y73B3A.9 apc-11 cnx-1 pigb-1 trpp-3 prp-38 C36B1.14 srz-23 prp-9 sptf-3 pis-1 syf-1 figl-1 prg-1 apb-1 ccf-1
let-40 ufd-2 lin-14 hnd-1 rps-12 mel-11 hmg-1.2 rpb-2 sna-3 erfa-3 fem-3 teg-4 fdps-1 orai-1 rbpl-1 sup-12 mdt-18 rps-9 rnp-2 lam-2 rsp-5 rbmx-2 syx-5 F29C6.1 exoc-8
lin-17 cyk-1 rpl-23 tkr-3 ndub-10 hlh-28 lin-45 ints-6 wee-1.3 gale-1 aps-1 efr-3 sluh-7 dss-1 rab-5 sur-2 hlh-29 kars-1 ced-9 prp-31 ccdc-55 Y48G8AL.15 egg-1 piga-1 ran-2
srf-8 eef-1G etc-1 cdc-5L tcl-2 rpb-11 rpn-2 vha-13 szy-4 lsm-5 snu-23 hsp-6 tfg-1 pop-1 erm-1 snr-7 mog-5 jmjd-3.1 tat-5 mab-19 mrpl-45 hrpu-1 dhc-1 R186.8 snr-6
bud-13 tbg-1 lin-27 pab-1 paa-1 mrpl-9 ykt-6 lmn-1 chc-1 ppk-1 mpk-1 isy-1 gdi-1 rpl-4 yju-2 thoc-2 hil-4 sun-1 F59C6.12 rpn-3 lpd-2 hil-5 car-1 ned-8 snr-4
polg-1 dars-1 mrpl-47 rps-2 rpb-3 tra-1 smo-1 sftb-1 rrsr-1 rbx-1 kin-19 sqt-1 R186.3 let-381 F46A8.3 E03H4.8 eftu-2 skp-1 smr-1 cyd-1 mett-10 tra-2 mup-2 gls-1 ccm-3
prp-21 cap-1 ima-3 eif-4A3 epi-1 T11G6.5 Y54G2A.15

Set: gonad morphology variant WBPhenotype:0001355
